SEPT4
Homo sapiens, miEAA, NPInter mature

microRNAs (47):
hsa-miR-1179, hsa-miR-1225-3p, hsa-miR-1244, hsa-miR-125b-2-3p, hsa-miR-129-2-3p, hsa-miR-1302, hsa-miR-130b-3p, hsa-miR-148b-3p, hsa-miR-1915-3p, hsa-miR-1976, hsa-miR-205-3p, hsa-miR-2110, hsa-miR-2113, hsa-miR-2117, hsa-miR-214-3p, hsa-miR-223-3p, hsa-miR-299-3p, hsa-miR-3127-5p, hsa-miR-3137, hsa-miR-3138, hsa-miR-3149, hsa-miR-3168, hsa-miR-338-3p, hsa-miR-370-3p, hsa-miR-4268,
hsa-miR-4271, hsa-miR-4273, hsa-miR-4279, hsa-miR-4280, hsa-miR-4292, hsa-miR-4298, hsa-miR-4307, hsa-miR-4310, hsa-miR-452-3p, hsa-miR-541-3p, hsa-miR-575, hsa-miR-581, hsa-miR-597-5p, hsa-miR-599, hsa-miR-629-3p, hsa-miR-633, hsa-miR-634, hsa-miR-643, hsa-miR-761, hsa-miR-765, hsa-miR-874-3p, hsa-miR-942-5p
